1-(4-iodo-2,5-dimethoxyphenyl)propan-2-amine binding
Macaca mulatta, Gene Ontology annotations

Binding to the amine 1-(4-iodo-2,5-dimethoxyphenyl)propan-2-amine, a serotonin receptor agonist that can act as a psychedelic drug.

Identifier: GO:0071886
Synonyms: (+/-)2-(4-iodo-2,5-dimethoxy-phenyl)-1-methyl-ethylamine binding; 1-(4-iodo-2,5-dimethoxyphenyl)-2-aminopropane binding; 4-iodo-2,5-dimethoxyphenylisopropylamine binding
Parent terms: is a amine binding
Aspect: molecular function
Evidence codes: IEA electronic annotation

Genes annotated directly (2):
- HTR2A (5-hydroxytryptamine receptor 2A): enables, IEA
- HTR2C (5-hydroxytryptamine receptor 2C): enables, IEA
